Organism: Mus musculus
Source: Gene Ontology annotations
Aspect: biological process
Evidence codes: IEA electronic annotation; ISO sequence orthology

Genes annotated directly (2):
- Cldn3 (claudin 3): involved in, IEA; ISO
- Vdr (vitamin D (1,25-dihydroxyvitamin D3) receptor): acts upstream of or within, ISO

GO term: negative regulation of phosphate transmembrane transport
Any process that stops, prevents, or reduces the frequency, rate or extent of phosphate transmembrane transport.
Identifier: GO:2000186
Synonyms: negative regulation of phosphate membrane transport
Parent terms: is a negative regulation of transmembrane transport; is a regulation of phosphate transmembrane transport
Regulates: negatively regulates phosphate ion transmembrane transport
